Set: rfxank
Organism: Homo sapiens
Source: Harmonizome dataset GeneRIF Biological Term Annotations
Set type: biological term
Association: gene-biological term associations from literature-supported statements describing functions of genes
Measurement: association by literature curation
regulatory factor X-associated ankyrin-containing protein. Major histocompatibility (MHC) class II molecules are transmembrane proteins that have a central role in development and control of the immune system. The protein encoded by this gene, along with regulatory factor X-associated protein and regulatory factor-5, forms a complex that binds to the X box motif of certain MHC class II gene promoters and activates their transcription. Once bound to the promoter, this complex associates with the non-DNA-binding factor MHC class II transactivator, which controls the cell type specificity and inducibility of MHC class II gene expression. This protein contains ankyrin repeats involved in protein-protein interactions. Mutations in this gene have been linked to bare lymphocyte syndrome type II, complementation group B. Multiple alternatively spliced transcript variants encoding different isoforms have been described for this gene. [provided by RefSeq, Jul 2013] (NCBI Entrez Gene Database, 8625)

Genes (3):
- RFXANK (regulatory factor X associated ankyrin containing protein)
- ANKRA2 (ankyrin repeat family A member 2)
- CIITA (class II major histocompatibility complex transactivator)
